# Gd T Cell (id:250)

Organism: Homo sapiens
Source: Enrichr library HuBMAP ASCT plus B augmented w RNAseq Coexpression
Set type: marker genes of a cell type
Resource: https://hubmapconsortium.github.io/ccf-asct-reporter/

Genes (107):
ACAP1, ANXA1, AOAH, ARHGAP25, ARHGAP30, ARHGAP9, BIN2, C11orf21, C16orf54, C1orf162, CCR9, CD2, CD244, CD247, CD300A, CD3D, CD3E, CD3G, CD40LG, CD48, CD5, CD52, CD53, CD6, CD8B,
CD96, CST7, CTSW, CYTH4, CYTIP, DOK2, DPEP2, EVI2B, FCGRT, FCRL6, FGR, GBP5, GIMAP1, GIMAP4, GIMAP5, GIMAP6, GIMAP7, GMFG, GNLY, GPR65, GRAP2, GZMA, GZMB, GZMH, GZMK,
ICOS, IL10RA, IL16, IL18RAP, IL2RG, ITGAL, ITK, JAML, KLRB1, LAT, LCP2, LSP1, LTB, MYO1F, MYO1G, NCR3, NKG7, NLRC3, P2RY10, PARVG, PRF1, PSTPIP1, PTPRC, PTPRCAP, PYHIN1,
RASAL3, S1PR4, SASH3, SELL, SELPLG, SH2D1A, SH3BP5, SIRPG, SLA, SLAMF6, SMPD3, SNX20, TAGAP, TBC1D10C, TBX21, TESPA1, THEMIS, TIPE2, TNFSF8, TRAC, TRAF3IP3, TRAT1, TRBC1, TRBC2, TRBV19,
TRBV7-2, TRDC, TRGC2, UBASH3A, VNN2, ZAP70, ZNF831
